Organism: Homo sapiens
Source: DisGeNET, all sources
Class: Finding

Score 0.1 to 0.3 (162):
AARS1, ACTA1, JAG1, AHCY, ATP6V1A, CACNA1A, CACNA1B, CHAT, CLTC, COL13A1, DAG1, DHFR, DNM1, DPAGT1, EEF1A2, FGF12, GABRB2, GABRG2, GALC, GFPT1, GM2A, GNAO1, GRIN2A, GRIN2D, HEXA,
IREB2, KCNA1, KCNA2, KCNB1, LAMB2, LMNA, MDH2, MPZ, MT-ND1, MT-ND2, MT-ND3, MYBPC1, MYH7, MYO9A, NDUFA1, NDUFA6, NDUFA10, NDUFB3, NDUFB9, NDUFB10, NDUFS1, NDUFS2, NDUFS3, NDUFV1, NDUFS4,
NDUFS6, NDUFS8, NDUFV2, NEUROD2, NONO, NTRK2, EXOSC9, PPP3CA, PTS, RARS1, SCN2A, SCN3A, SCN8A, SDHA, SDHB, SDHD, SLC1A2, SLC18A2, SLC18A3, SLC25A1, SNAP25, CDKL5, STXBP1, VAMP1, TPM2,
TPM3, TTN, YWHAG, AP3B2, COLQ, CASK, CDK13, DPM2, SYNGAP1, SYNJ1, CACNA1G, PIGQ, TRIP4, SNAP29, PMPCB, GABBR2, GPHN, FARS2, CLP1, TREX1, PNKP, CNKSR2, TRAK1, SZT2, NDUFAF3,
PARS2, NECAP1, CYFIP2, PCLO, NDUFAF4, GMPPB, GEMIN4, EXOSC3, NDUFA13, SEPSECS, NDUFAF1, PIGP, TIMMDC1, ACTL6B, UFC1, WWOX, NDUFB11, FKBP14, ELP2, FOXRED1, NGLY1, TMEM126B, RARS2, ZMIZ1, SELENON,
SLC5A7, PIEZO2, SLC39A8, ARV1, NDUFAF5, SLC25A22, ALG13, UBA5, DHDDS, NUBPL, TRIM8, POMK, COG8, MEGF10, MYPN, ALG2, PNPT1, NDUFAF2, NACC1, NUS1, NDUFA11, SYT2, SIK1, VPS13B, LGI4,
ARX, ALG14, PHACTR1, EBF3, SLC13A5, UNC80, HCN1, NDUFS7, AGRN, BOLA3, SDHAF1, NPHP3-ACAD11

Disease: Poor head control
UMLS: C1836038
